RBM25 (RNA binding motif protein 25) (part 3 of 6)
Homo sapiens, GTRD 20.06

Method: at least one ChIP-seq meta-cluster of the factor in the promoter, -1000 to +100 bp from the transcription start site

Bound genes, continued:
ENSG00000250159, ENSG00000250214, ENSG00000250222, ENSG00000250256, ENSG00000250264, ENSG00000250282, ENSG00000250290, ENSG00000250309, ENSG00000250349, ENSG00000250362, ENSG00000250424, ENSG00000250432, ENSG00000250600, ENSG00000250602, ENSG00000250629, ENSG00000250644, ENSG00000250656, ENSG00000250727, ENSG00000250770, ENSG00000250771, ENSG00000250922, ENSG00000250986, ENSG00000251108, ENSG00000251111, ENSG00000251131,
ENSG00000251151, ENSG00000251209, ENSG00000251235, ENSG00000251298, ENSG00000251357, ENSG00000251396, ENSG00000251405, ENSG00000251461, ENSG00000251484, ENSG00000251537, ENSG00000251550, ENSG00000251569, ENSG00000251583, ENSG00000251604, ENSG00000251627, ENSG00000251675, ENSG00000251685, ENSG00000252045, ENSG00000252211, ENSG00000252408, ENSG00000252852, ENSG00000253047, ENSG00000253133, ENSG00000253135, ENSG00000253196,
ENSG00000253204, ENSG00000253234, ENSG00000253266, ENSG00000253271, ENSG00000253290, ENSG00000253320, ENSG00000253355, ENSG00000253390, ENSG00000253395, ENSG00000253428, ENSG00000253445, ENSG00000253455, ENSG00000253480, ENSG00000253535, ENSG00000253552, ENSG00000253618, ENSG00000253633, ENSG00000253667, ENSG00000253695, ENSG00000253720, ENSG00000253819, ENSG00000253852, ENSG00000253865, ENSG00000253907, ENSG00000253917,
ENSG00000253952, ENSG00000253981, ENSG00000254027, ENSG00000254042, ENSG00000254061, ENSG00000254064, ENSG00000254069, ENSG00000254223, ENSG00000254275, ENSG00000254294, ENSG00000254328, ENSG00000254333, ENSG00000254363, ENSG00000254373, ENSG00000254441, ENSG00000254483, ENSG00000254553, ENSG00000254554, ENSG00000254610, ENSG00000254678, ENSG00000254692, ENSG00000254708, ENSG00000254732, ENSG00000254760, ENSG00000254762,
ENSG00000254779, ENSG00000254791, ENSG00000254799, ENSG00000254829, ENSG00000254851, ENSG00000254854, ENSG00000254860, ENSG00000254929, ENSG00000254962, ENSG00000254973, ENSG00000254979, ENSG00000255045, ENSG00000255051, ENSG00000255054, ENSG00000255057, ENSG00000255073, ENSG00000255104, ENSG00000255136, ENSG00000255139, ENSG00000255144, ENSG00000255161, ENSG00000255182, ENSG00000255198, ENSG00000255236, ENSG00000255267,
ENSG00000255326, ENSG00000255376, ENSG00000255432, ENSG00000255439, ENSG00000255463, ENSG00000255471, ENSG00000255507, ENSG00000255508, ENSG00000255513, ENSG00000255517, ENSG00000255522, ENSG00000255568, ENSG00000255585, ENSG00000255663, ENSG00000255730, ENSG00000255790, ENSG00000255835, ENSG00000255872, ENSG00000255921, ENSG00000255965, ENSG00000255966, ENSG00000255968, ENSG00000256007, ENSG00000256028, ENSG00000256030,
ENSG00000256035, ENSG00000256044, ENSG00000256100, ENSG00000256128, ENSG00000256151, ENSG00000256155, ENSG00000256164, ENSG00000256196, ENSG00000256206, ENSG00000256209, ENSG00000256210, ENSG00000256262, ENSG00000256377, ENSG00000256407, ENSG00000256448, ENSG00000256500, ENSG00000256566, ENSG00000256591, ENSG00000256594, ENSG00000256632, ENSG00000256640, ENSG00000256646, ENSG00000256681, ENSG00000256717, ENSG00000256825,
ENSG00000256861, ENSG00000256906, ENSG00000256925, ENSG00000256943, ENSG00000256950, ENSG00000256971, ENSG00000257043, ENSG00000257052, ENSG00000257129, ENSG00000257135, ENSG00000257155, ENSG00000257252, ENSG00000257303, ENSG00000257327, ENSG00000257341, ENSG00000257355, ENSG00000257359, ENSG00000257379, ENSG00000257407, ENSG00000257433, ENSG00000257464, ENSG00000257476, ENSG00000257512, ENSG00000257520, ENSG00000257545,
ENSG00000257611, ENSG00000257767, ENSG00000257800, ENSG00000257808, ENSG00000257818, ENSG00000257830, ENSG00000257848, ENSG00000257878, ENSG00000257883, ENSG00000257885, ENSG00000258010, ENSG00000258017, ENSG00000258018, ENSG00000258038, ENSG00000258072, ENSG00000258101, ENSG00000258114, ENSG00000258125, ENSG00000258186, ENSG00000258230, ENSG00000258256, ENSG00000258285, ENSG00000258304, ENSG00000258311, ENSG00000258325,
ENSG00000258384, ENSG00000258404, ENSG00000258446, ENSG00000258465, ENSG00000258563, ENSG00000258591, ENSG00000258633, ENSG00000258653, ENSG00000258655, ENSG00000258658, ENSG00000258665, ENSG00000258675, ENSG00000258677, ENSG00000258704, ENSG00000258728, ENSG00000258776, ENSG00000258790, ENSG00000258813, ENSG00000258881, ENSG00000258887, ENSG00000258897, ENSG00000258924, ENSG00000258964, ENSG00000258982, ENSG00000258999,
ENSG00000259003, ENSG00000259045, ENSG00000259053, ENSG00000259054, ENSG00000259060, ENSG00000259080, ENSG00000259088, ENSG00000259098, ENSG00000259130, ENSG00000259136, ENSG00000259164, ENSG00000259171, ENSG00000259215, ENSG00000259251, ENSG00000259266, ENSG00000259307, ENSG00000259316, ENSG00000259319, ENSG00000259347, ENSG00000259348, ENSG00000259354, ENSG00000259357, ENSG00000259363, ENSG00000259370, ENSG00000259372,
ENSG00000259374, ENSG00000259404, ENSG00000259418, ENSG00000259424, ENSG00000259461, ENSG00000259467, ENSG00000259475, ENSG00000259489, ENSG00000259522, ENSG00000259560, ENSG00000259564, ENSG00000259573, ENSG00000259577, ENSG00000259580, ENSG00000259595, ENSG00000259621, ENSG00000259637, ENSG00000259641, ENSG00000259685, ENSG00000259687, ENSG00000259702, ENSG00000259709, ENSG00000259738, ENSG00000259753, ENSG00000259755,
ENSG00000259784, ENSG00000259788, ENSG00000259826, ENSG00000259827, ENSG00000259843, ENSG00000259910, ENSG00000259923, ENSG00000259929, ENSG00000259943, ENSG00000259957, ENSG00000259971, ENSG00000260018, ENSG00000260031, ENSG00000260057, ENSG00000260081, ENSG00000260082, ENSG00000260093, ENSG00000260101, ENSG00000260123, ENSG00000260148, ENSG00000260156, ENSG00000260170, ENSG00000260173, ENSG00000260213, ENSG00000260219,
ENSG00000260233, ENSG00000260249, ENSG00000260281, ENSG00000260282, ENSG00000260285, ENSG00000260338, ENSG00000260340, ENSG00000260342, ENSG00000260352, ENSG00000260404, ENSG00000260410, ENSG00000260411, ENSG00000260420, ENSG00000260430, ENSG00000260475, ENSG00000260493, ENSG00000260519, ENSG00000260526, ENSG00000260537, ENSG00000260545, ENSG00000260565, ENSG00000260571, ENSG00000260572, ENSG00000260657, ENSG00000260702,
ENSG00000260735, ENSG00000260742, ENSG00000260776, ENSG00000260778, ENSG00000260782, ENSG00000260851, ENSG00000260874, ENSG00000260905, ENSG00000260927, ENSG00000260992, ENSG00000261002, ENSG00000261029, ENSG00000261047, ENSG00000261067, ENSG00000261071, ENSG00000261094, ENSG00000261130, ENSG00000261147, ENSG00000261202, ENSG00000261215, ENSG00000261242, ENSG00000261303, ENSG00000261348, ENSG00000261420, ENSG00000261423,
ENSG00000261431, ENSG00000261439, ENSG00000261458, ENSG00000261459, ENSG00000261485, ENSG00000261487, ENSG00000261514, ENSG00000261575, ENSG00000261588, ENSG00000261595, ENSG00000261606, ENSG00000261618, ENSG00000261637, ENSG00000261645, ENSG00000261672, ENSG00000261691, ENSG00000261717, ENSG00000261779, ENSG00000261804, ENSG00000261811, ENSG00000261863, ENSG00000261886, ENSG00000262067, ENSG00000262097, ENSG00000262099,
ENSG00000262304, ENSG00000262420, ENSG00000262434, ENSG00000262445, ENSG00000262481, ENSG00000262583, ENSG00000262587, ENSG00000262633, ENSG00000262660, ENSG00000262691, ENSG00000262772, ENSG00000262801, ENSG00000262879, ENSG00000263013, ENSG00000263020, ENSG00000263063, ENSG00000263125, ENSG00000263212, ENSG00000263293, ENSG00000263370, ENSG00000263585, ENSG00000263627, ENSG00000263809, ENSG00000263884, ENSG00000263917,
ENSG00000264058, ENSG00000264093, ENSG00000264138, ENSG00000264164, ENSG00000264187, ENSG00000264289, ENSG00000264300, ENSG00000264340, ENSG00000264431, ENSG00000264443, ENSG00000264488, ENSG00000264538, ENSG00000264545, ENSG00000264575, ENSG00000264589, ENSG00000264630, ENSG00000264772, ENSG00000264813, ENSG00000264834, ENSG00000264920, ENSG00000264970, ENSG00000265008, ENSG00000265028, ENSG00000265125, ENSG00000265257,
ENSG00000265262, ENSG00000265313, ENSG00000265342, ENSG00000265799, ENSG00000265815, ENSG00000265818, ENSG00000265888, ENSG00000265934, ENSG00000265982, ENSG00000266009, ENSG00000266036, ENSG00000266202, ENSG00000266227, ENSG00000266364, ENSG00000266441, ENSG00000266501, ENSG00000266824, ENSG00000266891, ENSG00000266904, ENSG00000266905, ENSG00000266929, ENSG00000266933, ENSG00000266950, ENSG00000266955, ENSG00000266959,
ENSG00000266969, ENSG00000266978, ENSG00000266984, ENSG00000266997, ENSG00000267001, ENSG00000267002, ENSG00000267014, ENSG00000267036, ENSG00000267047, ENSG00000267059, ENSG00000267110, ENSG00000267120, ENSG00000267140, ENSG00000267144, ENSG00000267147, ENSG00000267148, ENSG00000267168, ENSG00000267173, ENSG00000267174, ENSG00000267179, ENSG00000267185, ENSG00000267228, ENSG00000267239, ENSG00000267261, ENSG00000267268,
ENSG00000267278, ENSG00000267280, ENSG00000267282, ENSG00000267314, ENSG00000267317, ENSG00000267319, ENSG00000267321, ENSG00000267334, ENSG00000267335, ENSG00000267340, ENSG00000267375, ENSG00000267383, ENSG00000267385, ENSG00000267395, ENSG00000267416, ENSG00000267446, ENSG00000267475, ENSG00000267477, ENSG00000267484, ENSG00000267519, ENSG00000267530, ENSG00000267532, ENSG00000267561, ENSG00000267581, ENSG00000267582,
ENSG00000267598, ENSG00000267618, ENSG00000267629, ENSG00000267642, ENSG00000267653, ENSG00000267658, ENSG00000267676, ENSG00000267699, ENSG00000267725, ENSG00000267737, ENSG00000267740, ENSG00000267742, ENSG00000267750, ENSG00000267751, ENSG00000267760, ENSG00000267764, ENSG00000267852, ENSG00000267905, ENSG00000267986, ENSG00000268061, ENSG00000268107, ENSG00000268133, ENSG00000268163, ENSG00000268173, ENSG00000268230,
ENSG00000268266, ENSG00000268278, ENSG00000268364, ENSG00000268400, ENSG00000268614, ENSG00000268643, ENSG00000268723, ENSG00000268744, ENSG00000268750, ENSG00000268784, ENSG00000268790, ENSG00000268858, ENSG00000268870, ENSG00000268889, ENSG00000268938, ENSG00000268975, ENSG00000269014, ENSG00000269021, ENSG00000269026, ENSG00000269038, ENSG00000269054, ENSG00000269095, ENSG00000269107, ENSG00000269110, ENSG00000269139,
ENSG00000269172, ENSG00000269242, ENSG00000269307, ENSG00000269352, ENSG00000269388, ENSG00000269403, ENSG00000269476, ENSG00000269514, ENSG00000269533, ENSG00000269546, ENSG00000269565, ENSG00000269590, ENSG00000269749, ENSG00000269755, ENSG00000269761, ENSG00000269859, ENSG00000269954, ENSG00000269961, ENSG00000269968, ENSG00000270069, ENSG00000270136, ENSG00000270166, ENSG00000270177, ENSG00000270228, ENSG00000270234,
ENSG00000270275, ENSG00000270299, ENSG00000270316, ENSG00000270344, ENSG00000270405, ENSG00000270419, ENSG00000270435, ENSG00000270447, ENSG00000270549, ENSG00000270558, ENSG00000270598, ENSG00000270604, ENSG00000270607, ENSG00000270673, ENSG00000270759, ENSG00000270761, ENSG00000270775, ENSG00000270892, ENSG00000271018, ENSG00000271022, ENSG00000271040, ENSG00000271049, ENSG00000271064, ENSG00000271099, ENSG00000271150,
ENSG00000271198, ENSG00000271266, ENSG00000271299, ENSG00000271335, ENSG00000271380, ENSG00000271399, ENSG00000271404, ENSG00000271443, ENSG00000271495, ENSG00000271538, ENSG00000271560, ENSG00000271666, ENSG00000271727, ENSG00000271741, ENSG00000271784, ENSG00000271849, ENSG00000271855, ENSG00000271857, ENSG00000271874, ENSG00000271888, ENSG00000271959, ENSG00000271991, ENSG00000272081, ENSG00000272086, ENSG00000272145,
ENSG00000272146, ENSG00000272162, ENSG00000272172, ENSG00000272195, ENSG00000272273, ENSG00000272277, ENSG00000272282, ENSG00000272297, ENSG00000272356, ENSG00000272410, ENSG00000272438, ENSG00000272455, ENSG00000272459, ENSG00000272524, ENSG00000272525, ENSG00000272556, ENSG00000272562, ENSG00000272617, ENSG00000272645, ENSG00000272657, ENSG00000272662, ENSG00000272663, ENSG00000272677, ENSG00000272693, ENSG00000272721,
ENSG00000272734, ENSG00000272741, ENSG00000272752, ENSG00000272772, ENSG00000272801, ENSG00000272822, ENSG00000272853, ENSG00000272869, ENSG00000272888, ENSG00000272894, ENSG00000272896, ENSG00000272916, ENSG00000272931, ENSG00000272967, ENSG00000272969, ENSG00000272980, ENSG00000273004, ENSG00000273015, ENSG00000273025, ENSG00000273030, ENSG00000273046, ENSG00000273047, ENSG00000273049, ENSG00000273062, ENSG00000273066,
ENSG00000273106, ENSG00000273137, ENSG00000273154, ENSG00000273155, ENSG00000273167, ENSG00000273171, ENSG00000273179, ENSG00000273189, ENSG00000273217, ENSG00000273249, ENSG00000273259, ENSG00000273265, ENSG00000273269, ENSG00000273270, ENSG00000273272, ENSG00000273297, ENSG00000273299, ENSG00000273340, ENSG00000273341, ENSG00000273345, ENSG00000273356, ENSG00000273433, ENSG00000273472, ENSG00000273537, ENSG00000273596,
ENSG00000273654, ENSG00000273674, ENSG00000273720, ENSG00000273724, ENSG00000273734, ENSG00000273961, ENSG00000274020, ENSG00000274086, ENSG00000274256, ENSG00000274259, ENSG00000274430, ENSG00000274503, ENSG00000274547, ENSG00000274605, ENSG00000274666, ENSG00000274691, ENSG00000274760, ENSG00000274798, ENSG00000274874, ENSG00000274922, ENSG00000275038, ENSG00000275054, ENSG00000275161, ENSG00000275198, ENSG00000275359,
ENSG00000275386, ENSG00000275387, ENSG00000275406, ENSG00000275419, ENSG00000275515, ENSG00000275630, ENSG00000275646, ENSG00000275674, ENSG00000275693, ENSG00000275784, ENSG00000275834, ENSG00000275871, ENSG00000275875, ENSG00000275944, ENSG00000276087, ENSG00000276116, ENSG00000276141, ENSG00000276302, ENSG00000276304, ENSG00000276386, ENSG00000276418, ENSG00000276470, ENSG00000276494, ENSG00000276528, ENSG00000276538,
ENSG00000276609, ENSG00000276685, ENSG00000276718, ENSG00000276784, ENSG00000276805, ENSG00000277013, ENSG00000277072, ENSG00000277108, ENSG00000277112, ENSG00000277142, ENSG00000277324, ENSG00000277427, ENSG00000277444, ENSG00000277460, ENSG00000277496, ENSG00000277502, ENSG00000277509, ENSG00000277524, ENSG00000277583, ENSG00000277602, ENSG00000277611, ENSG00000277782, ENSG00000277809, ENSG00000277830, ENSG00000277922,
ENSG00000277941, ENSG00000277967, ENSG00000278050, ENSG00000278144, ENSG00000278200, ENSG00000278217, ENSG00000278334, ENSG00000278586, ENSG00000278593, ENSG00000278773, ENSG00000278822, ENSG00000278842, ENSG00000278862, ENSG00000278865, ENSG00000278876, ENSG00000278951, ENSG00000278952, ENSG00000278954, ENSG00000278966, ENSG00000278983, ENSG00000278986, ENSG00000278999, ENSG00000279021, ENSG00000279025, ENSG00000279032,
ENSG00000279036, ENSG00000279048, ENSG00000279063, ENSG00000279066, ENSG00000279068, ENSG00000279069, ENSG00000279073, ENSG00000279082, ENSG00000279086, ENSG00000279093, ENSG00000279114, ENSG00000279122, ENSG00000279126, ENSG00000279135, ENSG00000279137, ENSG00000279140, ENSG00000279161, ENSG00000279181, ENSG00000279198, ENSG00000279246, ENSG00000279257, ENSG00000279259, ENSG00000279283, ENSG00000279300, ENSG00000279306,
ENSG00000279310, ENSG00000279322, ENSG00000279326, ENSG00000279353, ENSG00000279357, ENSG00000279363, ENSG00000279369, ENSG00000279370, ENSG00000279376, ENSG00000279407, ENSG00000279410, ENSG00000279415, ENSG00000279423, ENSG00000279428, ENSG00000279439, ENSG00000279446, ENSG00000279455, ENSG00000279476, ENSG00000279488, ENSG00000279491, ENSG00000279510, ENSG00000279528, ENSG00000279538, ENSG00000279539, ENSG00000279565,
ENSG00000279576, ENSG00000279581, ENSG00000279584, ENSG00000279590, ENSG00000279591, ENSG00000279602, ENSG00000279604, ENSG00000279605, ENSG00000279609, ENSG00000279613, ENSG00000279617, ENSG00000279630, ENSG00000279632, ENSG00000279650, ENSG00000279691, ENSG00000279708, ENSG00000279713, ENSG00000279719, ENSG00000279729, ENSG00000279734, ENSG00000279742, ENSG00000279744, ENSG00000279753, ENSG00000279768, ENSG00000279789,
ENSG00000279791, ENSG00000279794, ENSG00000279799, ENSG00000279814, ENSG00000279840, ENSG00000279841, ENSG00000279852, ENSG00000279861, ENSG00000279865, ENSG00000279877, ENSG00000279881, ENSG00000279886, ENSG00000279901, ENSG00000279925, ENSG00000279926, ENSG00000279929, ENSG00000279931, ENSG00000279933, ENSG00000279937, ENSG00000279959, ENSG00000279986, ENSG00000279988, ENSG00000280028, ENSG00000280032, ENSG00000280040,
ENSG00000280044, ENSG00000280046, ENSG00000280057, ENSG00000280073, ENSG00000280078, ENSG00000280092, ENSG00000280110, ENSG00000280129, ENSG00000280132, ENSG00000280137, ENSG00000280153, ENSG00000280155, ENSG00000280156, ENSG00000280177, ENSG00000280186, ENSG00000280187, ENSG00000280194, ENSG00000280211, ENSG00000280233, ENSG00000280247, ENSG00000280255, ENSG00000280266, ENSG00000280274, ENSG00000280277, ENSG00000280291,
ENSG00000280302, ENSG00000280303, ENSG00000280310, ENSG00000280331, ENSG00000280348, ENSG00000280351, ENSG00000280354, ENSG00000280359, ENSG00000280379, ENSG00000280400, ENSG00000280403, ENSG00000280419, ENSG00000280426, ENSG00000280444, ENSG00000280571, ENSG00000280603, ENSG00000280607, ENSG00000280671, ENSG00000280734, ENSG00000280890, ENSG00000280893, ENSG00000280916, ENSG00000280987, ENSG00000281010, ENSG00000281126,
ENSG00000281311, ENSG00000281348, ENSG00000281359, ENSG00000281501, ENSG00000281656, ENSG00000281808, ENSG00000281896, ENSG00000282199, ENSG00000282278, ENSG00000282381, ENSG00000282527, ENSG00000282682, ENSG00000282804, ENSG00000282827, ENSG00000282836, ENSG00000282840, ENSG00000282988, ENSG00000282996, ENSG00000283023, ENSG00000283097, ENSG00000283143, ENSG00000283151, ENSG00000283189, ENSG00000283196, ENSG00000283201,
ENSG00000283228, ENSG00000283233, ENSG00000283249, ENSG00000283251, ENSG00000283253, ENSG00000283269, ENSG00000283270, ENSG00000283277, ENSG00000283299, ENSG00000283304, ENSG00000283321, ENSG00000283332, ENSG00000283342, ENSG00000283352, ENSG00000283403, ENSG00000283411, ENSG00000283430, ENSG00000283485, ENSG00000283549, ENSG00000283554, ENSG00000283563, ENSG00000283580, ENSG00000283590, ENSG00000283627, ENSG00000283635,
ENSG00000283679, ENTPD1-AS1, ENTPD2, ENTPD4, ENTPD5, ENTPD6, ENTPD7, ENTR1, ENY2, EOGT, EOLA2, EOLA2-DT, EP300, EP300-AS1, EP400, EP400P1, EPAS1, EPB41, EPB41L1, EPB41L2, EPB41L3, EPB41L4B, EPB41L5, EPB42, EPC1,
EPC1-AS1, EPC2, EPCAM, EPCIP-AS1, EPG5, EPHA1, EPHA10, EPHA2, EPHA3, EPHA4, EPHA5, EPHA5-AS1, EPHA6, EPHA7, EPHA8, EPHB1, EPHB2, EPHB3, EPHB4, EPHB6, EPHX1, EPHX3, EPM2A, EPM2A-DT, EPM2AIP1,
EPN1, EPN2-AS1, EPN3, EPO, EPOR, EPPIN, EPS15, EPS15L1, EPS8, EPS8L1, EPS8L3, ERAL1, ERAP1, ERAP2, ERBB2, ERBB3, ERBB4, ERBIN, ERC1, ERC2, ERCC1, ERCC2, ERCC3, ERCC4, ERCC5,
ERCC6, ERCC6L, ERCC6L2, ERCC6L2-AS1, ERCC8, ERF, ERGIC1, ERGIC2, ERH, ERI1, ERI3, ERICH1, ERICH2, ERICH6, ERICH6-AS1, ERLIN2, ERLN, ERMAP, ERMARD, ERMN, ERMP1, ERN1, ERO1A, ERO1B, ERP29,
ERP44, ERRFI1, ERV3-1, ERVK3-1, ESAM, ESCO1, ESCO2, ESM1, ESPL1, ESPN, ESPNL, ESR2, ESRP1, ESRP2, ESRRA, ESRRG, ESS2, ESYT1, ESYT2, ETAA1, ETF1, ETFA, ETFB, ETFBKMT, ETFDH,
ETFRF1, ETHE1, ETNK2, ETNPPL, ETS1, ETS2, ETV1, ETV2, ETV3, ETV4, ETV5, ETV7, EVA1A-AS, EVA1B, EVA1C, EVC, EVI2B, EVI5, EVI5L, EVL, EVPLL, EWSAT1, EWSR1, EXD1, EXD3,
EXO5, EXOC1, EXOC2, EXOC3L1, EXOC3L2, EXOC3L4, EXOC4, EXOC5, EXOC7, EXOC8, EXOG, EXOSC1, EXOSC10, EXOSC2, EXOSC3, EXOSC5, EXOSC6, EXOSC7, EXOSC8P1, EXOSC9, EXPH5, EXT1, EXT2, EXTL1, EXTL3,
EXTL3-AS1, EYA1, EYA2, EYA3, EZH2, EZR, F10, F11, F11R, F12, F2, F2RL1, F3, F5, F8, FA2H, FAABTP, FAAH, FAAH2, FAAP100, FAAP20, FAAP24, FABP1, FABP3, FABP5P3,
FABP6, FADS1, FADS2, FADS3, FAF1, FAH, FAHD1, FAHD2A, FAHD2B, FAIM, FAIM2, FALEC, FAM107A, FAM107B, FAM110A, FAM110C, FAM111A-DT, FAM111B, FAM114A2, FAM117A, FAM117B, FAM120A, FAM120AOS, FAM120B, FAM131A,
FAM133A, FAM135A, FAM13A, FAM13C, FAM149B1, FAM149DP, FAM151B, FAM151B-DT, FAM156A, FAM161A, FAM161B, FAM162A, FAM162B, FAM167A, FAM168A, FAM168B, FAM169A, FAM170B-AS1, FAM171A1, FAM171A2, FAM174B, FAM174C, FAM181A, FAM181A-AS1, FAM181B,
FAM184A, FAM185A, FAM186A, FAM193A, FAM193B, FAM194C, FAM199X, FAM204A, FAM20B, FAM20C, FAM216A, FAM217B, FAM219A, FAM219B, FAM21EP, FAM220A, FAM221A, FAM221B, FAM222A, FAM222A-AS1, FAM222B, FAM227B, FAM228B, FAM229B, FAM234B,
FAM241A, FAM241B, FAM24B, FAM25C, FAM32A, FAM3A, FAM3B, FAM3C, FAM43A, FAM47E, FAM47E-STBD1, FAM50A, FAM50B, FAM53A, FAM76A, FAM76B, FAM78A, FAM78B, FAM81A, FAM81B, FAM86B2, FAM86B3P, FAM86C1P, FAM86C2P, FAM86DP,
FAM86EP, FAM86FP, FAM86GP, FAM86JP, FAM86KP, FAM86MP, FAM89A, FAM91A1, FAN1, FANCA, FANCB, FANCD2, FANCE, FANCG, FANCL, FANCM, FANK1, FAP, FAR1, FAR2P3, FARP1, FARP2, FARS2, FARSA, FASN,
FASTK, FASTKD1, FASTKD2, FASTKD3, FASTKD4, FASTKD5, FAT1, FAT3, FAU, FAUP3, FAXDC2, FBF1, FBH1, FBL, FBLIM1, FBLN2, FBLN5, FBLN7, FBN1, FBN1-DT, FBN3, FBP1, FBRS, FBRSL1, FBXL12,
FBXL13, FBXL14, FBXL15, FBXL16, FBXL17, FBXL18, FBXL19, FBXL2, FBXL20, FBXL4, FBXL5, FBXL6, FBXL7, FBXL8, FBXO10, FBXO11, FBXO15, FBXO16, FBXO17, FBXO2, FBXO21, FBXO22, FBXO24, FBXO25, FBXO28,
FBXO3, FBXO30, FBXO31, FBXO32, FBXO33, FBXO34, FBXO34-AS1, FBXO36, FBXO38, FBXO39, FBXO4, FBXO41, FBXO42, FBXO43, FBXO44, FBXO45, FBXO46, FBXO48, FBXO5, FBXO7, FBXO9, FBXW2, FBXW5, FBXW7, FBXW8,
FCAMR, FCER2, FCGRT, FCHO1, FCHO2, FCHSD1, FCHSD2, FCRL5, FCSK, FDFT1, FDPS, FDX1, FDXACB1, FDXR, FECH, FEM1A, FEM1C, FER, FER1L4, FER1L5, FER1L6-AS1, FERMT1, FERMT2, FERMT3, FERRY3,
FES, FGA, FGD2, FGD3, FGD4, FGD5-AS1, FGD6, FGF11, FGF12, FGF13, FGF17, FGF20, FGF22, FGF6, FGF8, FGF9, FGFBP2, FGFR1, FGFR1OP2, FGFR2, FGFR3, FGFR4, FGFRL1, FGGY, FGL1,
FH, FHAD1, FHIP1A, FHIP1A-DT, FHIP1B, FHIP2A, FHIP2B, FHIT, FHL1, FHL1P1, FHL2, FHOD1, FHOD3, FIBCD1, FIBIN, FIBP, FICD, FIG4, FIGNL2-DT, FILIP1L, FIP1L1, FIRRE, FIRRM, FIS1, FITM1,
FITM2, FIZ1, FKBP10, FKBP14, FKBP15, FKBP1A, FKBP2, FKBP3, FKBP4, FKBP5, FKBP7, FKBP8, FKBP9, FKBPL, FKRP, FLACC1, FLAD1, FLCN, FLG-AS1, FLII, FLJ13224, FLJ20712, FLJ30679, FLJ33534, FLJ38576,
FLJ42393, FLJ46284, FLNA, FLNB, FLNC, FLOT1, FLOT2, FLRT3, FLT3LG, FLVCR1, FLVCR1-DT, FLVCR2, FLYWCH1, FLYWCH2, FMC1, FMN1, FMN2, FMNL1, FMNL3, FMO4, FMO5, FMR1, FMR1-AS1, FN1, FN3K,
FN3KRP, FNBP1, FNBP4, FNDC1, FNDC3A, FNDC3B, FNDC4, FNDC5, FNDC7, FNIP1, FNTA, FO704657.1, FOCAD-AS1, FOS, FOSB, FOSL1, FOSL2, FOXA1, FOXA3, FOXB1, FOXC1, FOXC2, FOXD1, FOXD2, FOXD2-AS1,
FOXD3, FOXD3-AS1, FOXH1, FOXJ1, FOXJ3, FOXK1, FOXK2, FOXL1, FOXM1, FOXN1, FOXN2, FOXN3, FOXN3-AS1, FOXN4, FOXO1, FOXO1B, FOXO3, FOXP1, FOXP2, FOXP4, FOXP4-AS1, FOXQ1, FOXRED1, FOXRED2, FP565171.1,
FPGS, FPGT, FPGT-TNNI3K, FRA10AC1, FRAT2, FREM2, FRG1, FRG1-DT, FRG1CP, FRG1HP, FRK, FRMD3, FRMD4A, FRMD4B, FRMD5, FRMD6-AS1, FRMD8, FRMPD1, FRRS1, FRS3, FRYL, FRZB, FSCN1, FSCN2, FSD1,
FSD1L, FSIP1, FSIP2, FST, FSTL3, FSTL5, FTCD, FTCDNL1, FTH1, FTL, FTO, FTSJ1, FTSJ3, FTX, FUBP1, FUCA1, FUNDC1, FUNDC2, FURIN, FUS, FUT2, FUT6, FUT7, FUT8, FUZ,
FXN, FXR2, FXYD2, FXYD5, FXYD6, FXYD6-AS1, FYB2, FYN, FYRD1, FYTTD1, FZD1, FZD2, FZD3, FZD4, FZD4-DT, FZD5, FZD6, FZD7, FZD8, FZD9, FZR1, G2E3, G3BP1, G3BP2, G6PC3,
G6PD, GAA, GAB1, GAB2, GABARAP, GABARAPL2, GABBR1, GABBR2, GABRA5, GABRB3, GABRE, GABRQ, GACAT2, GACAT3, GAD1, GADD45A, GADD45B, GADD45G, GADD45GIP1, GAK, GAL3ST1, GAL3ST3, GAL3ST4, GALC, GALE,
GALK1, GALK2, GALM, GALNS, GALNT1, GALNT10, GALNT11, GALNT12, GALNT13, GALNT14, GALNT16, GALNT18, GALNT2, GALNT3, GALNT4, GALNT6, GALNT7-DT, GALNT8, GALNT9, GALNTL5, GALT, GAMT, GAN, GANAB, GANC,
GAPDH, GAPDHS, GAPVD1, GAR1, GAR1-DT, GAREM1, GAREM2, GARIN1B, GARIN5A, GARNL3, GARRE1, GARS1, GART, GAS1RR, GAS2L1, GAS2L1P2, GAS2L2, GAS2L3, GAS5, GAS7, GASK1B, GASK1B-AS1, GATA1, GATA2, GATA3,
GATA3-AS1, GATA4, GATA5, GATA6, GATAD1, GATAD2A, GATAD2B, GATB, GATC, GATD1, GATD1-DT, GATD3, GATM, GBA1, GBA1LP, GBE1, GBF1, GBGT1, GBX1, GBX2, GCA, GCAT, GCC2-AS1, GCDH, GCFC2,
GCGR, GCH1, GCHFR, GCKR, GCLC, GCLM, GCM1, GCN1, GCNT2, GCNT3, GCOM1, GCSAML, GCSH, GCSIR, GDAP2, GDE1, GDF11, GDF15, GDF5, GDF9, GDI1, GDI2, GDNF, GDPD1, GDPD2,
GDPD5, GDPGP1, GEM, GEMIN4, GEMIN5, GEMIN7, GEN1, GET1, GET3, GET4, GFAP, GFER, GFI1, GFI1B, GFM1, GFM2, GFOD1, GFOD2, GFOD3P, GFPT1, GFPT2, GFRA3, GFUS, GGA1, GGA2,
GGA3, GGACT, GGCT, GGCX, GGH, GGNBP2, GGPS1, GGT1, GGT5, GGT7, GGTA1, GGTLC2, GGTLC4P, GH1, GH2, GHDC, GHET1, GHITM, GHRH, GHRHR, GHRL, GID4, GID8, GIHCG, GINM1,
GINS1, GINS2, GINS3, GINS4, GIPC1, GIPC2, GIPR, GIRGL, GIT1, GJB1, GJC3, GK, GK5, GKAP1, GLA, GLB1, GLB1L2, GLB1L3, GLCCI1, GLCE, GLDC, GLE1, GLG1, GLI1, GLI2,
GLI3, GLIDR, GLIPR1L2, GLIPR2, GLIS1, GLIS2, GLIS3, GLMN, GLMP, GLO1, GLP2R, GLRA1, GLRX, GLRX2, GLRX3, GLRX5, GLS, GLS2, GLT8D1, GLT8D2, GLTC1, GLTP, GLUD1, GLUD1P2, GLUD1P3,
GLUL, GLYATL1, GLYATL1-AS1, GLYCTK, GLYR1, GM2A, GMDS, GMDS-DT, GMEB1, GMEB2, GMFB, GMFG, GMIP, GML, GMNC, GMNN, GMPPA, GMPPB, GMPR, GMPS, GNA11, GNA12, GNA13, GNA15-DT, GNAI1,
GNAI2, GNAI3, GNAL, GNAO1, GNAO1-DT, GNAQ, GNAS, GNAS-AS1, GNAT1, GNAZ, GNB1, GNB1-DT, GNB1L, GNB2, GNB4, GNB5, GNE, GNG4, GNG5, GNG7, GNGT2, GNL1, GNL2, GNL3, GNL3L,
GNMT, GNPAT, GNPDA1, GNPDA2, GNPNAT1, GNPTG, GNRHR2, GOLGA1, GOLGA2, GOLGA3, GOLGA4-AS1, GOLGA5, GOLGA7, GOLGA8B, GOLGB1, GOLIM4, GOLM2, GOLPH3L, GOLT1A, GOLT1B, GON4L, GON7, GOPC, GORAB, GORAB-AS1,
GORASP1, GORASP2, GOSR1, GOSR2, GOT1, GOT1-DT, GP9, GPAA1, GPALPP1, GPAM, GPANK1, GPAT4, GPATCH11, GPATCH2, GPATCH2L, GPATCH3, GPATCH4, GPBAR1, GPBP1, GPBP1L1, GPC1, GPC2, GPC3, GPC5, GPC5-AS1,
GPC6, GPCPD1, GPD1, GPD1L, GPER1, GPHA2, GPHN, GPHRB, GPI, GPKOW, GPM6B, GPN1, GPN2, GPN3, GPNMB, GPR107, GPR108, GPR137, GPR137C, GPR146, GPR155, GPR156, GPR158, GPR15LG, GPR160,
GPR161, GPR162, GPR17, GPR179, GPR180, GPR19, GPR199P, GPR3, GPR35, GPR37, GPR37L1, GPR4, GPR50, GPR6, GPR68, GPR78, GPR83, GPR85, GPRC5A, GPRC5B, GPRC5C, GPRC5D-AS1, GPRIN1, GPS1, GPS2,
GPSM1, GPSM2, GPSM3, GPT, GPT2, GPX1, GPX2, GPX3, GPX4, GPX8, GRAMD1A, GRAMD1B, GRAMD1C, GRAMD2A, GRAMD2B, GRAMD4, GRASLND, GRB10, GRB14, GRB2, GREB1, GREB1L, GREM2, GRHL1, GRHL3,
GRHPR, GRIA1, GRIA2, GRIK3, GRIK4, GRIN1, GRIN2A, GRIN2C, GRIN3B, GRIP2, GRIPAP1, GRK2, GRK3-AS1, GRK4, GRK6, GRM2, GRM4, GRM6, GRM8, GRN, GRPEL1, GRPEL2, GRSF1, GRWD1, GSAP,
GSDMA, GSDMB, GSDMD, GSDME, GSE1, GSK3A, GSK3B, GSK3B-DT, GSKIP, GSN, GSPT1, GSR, GSTA3, GSTA4, GSTA6P, GSTCD, GSTK1, GSTM2, GSTO1, GSTO2, GSTP1, GSTZ1, GSX1, GTF2A1, GTF2A1-AS1,
GTF2A2, GTF2B, GTF2E1, GTF2E2, GTF2H1, GTF2H2C, GTF2H3, GTF2H4, GTF2I, GTF2IP12, GTF2IP22, GTF2IP4, GTF2IRD1, GTF2IRD1P1, GTF2IRD2B, GTF2IRD2P1, GTF3A, GTF3C1, GTF3C2, GTF3C2-AS2, GTF3C3, GTF3C4, GTF3C5, GTF3C6, GTPBP1,
GTPBP2, GTPBP3, GTPBP4, GTPBP6, GTSE1, GTSE1-DT, GUCA1A, GUCD1, GUCY1A2, GUCY1B1, GUF1, GUK1, GUSB, GUSBP1, GUSBP2, GVQW3, GXYLT1, GXYLT2, GYG1, GYG2, GYPC, GYPE, GYS1, GZF1, H1-10,
H1-2, H1-3, H1-4, H1-9P, H2AC1, H2AC11, H2AC12, H2AC13, H2AC14, H2AC15, H2AC16, H2AC17, H2AC20, H2AC21, H2AC25, H2AC4, H2AC6, H2AC7, H2AC8, H2AJ, H2AX, H2AZ1, H2AZ2, H2AZ2-DT, H2BC1,
H2BC11, H2BC12, H2BC13, H2BC14, H2BC15, H2BC16P, H2BC17, H2BC18, H2BC21, H2BC26, H2BC3, H2BC4, H2BC5, H2BC7, H2BC8, H2BC9, H3-3A, H3-3B, H3C1, H3C10, H3C12, H3C13, H3C4, H3C5P, H3C6
